# TG(24:0/20:5(5Z,8Z,11Z,14Z,17Z)/22:2(13Z,16Z))

Organism: Homo sapiens
Source: Harmonizome dataset HMDB Metabolites of Enzymes
Set type: metabolite
Association: protein-metabolite associations by manual literature curation
Measurement: association by literature curation

Genes (34):
- CEL (carboxyl ester lipase)
- CD36 (CD36 molecule (CD36 blood group))
- CPT1A (carnitine palmitoyltransferase 1A)
- CETP (cholesteryl ester transfer protein)
- PNLIPRP2 (pancreatic lipase related protein 2 (gene/pseudogene))
- LIPA (lipase A, lysosomal acid type)
- PNLIP (pancreatic lipase)
- APOA4 (apolipoprotein A4)
- APOB (apolipoprotein B)
- P4HB (prolyl 4-hydroxylase subunit beta)
- PLB1 (phospholipase B1)
- MOGAT1 (monoacylglycerol O-acyltransferase 1)
- PNPLA4 (patatin like domain 4, phospholipase and triacylglycerol lipase)
- DGAT1 (diacylglycerol O-acyltransferase 1)
- CPT1B (carnitine palmitoyltransferase 1B)
- LIPG (lipase G, endothelial type)
- APOC3 (apolipoprotein C3)
- MGLL (monoglyceride lipase)
- MTTP (microsomal triglyceride transfer protein)
- MOGAT2 (monoacylglycerol O-acyltransferase 2)
- PNPLA3 (patatin like domain 3, 1-acylglycerol-3-phosphate O-acyltransferase)
- LPL (lipoprotein lipase)
- CES1 (carboxylesterase 1)
- SLC27A1 (solute carrier family 27 member 1)
- APOE (apolipoprotein E)
- LIPE (lipase E, hormone sensitive type)
- APOA1 (apolipoprotein A1)
- APOA5 (apolipoprotein A5)
- MOGAT3 (monoacylglycerol O-acyltransferase 3)
- LIPF (lipase F, gastric type)
- DGAT2 (diacylglycerol O-acyltransferase 2)
- PNLIPRP1 (pancreatic lipase related protein 1)
- CPT2 (carnitine palmitoyltransferase 2)
- LIPC (lipase C, hepatic type)

Link: http://www.hmdb.ca/metabolites/HMDB47643
